Organism: Homo sapiens
Source: ChEA3, ARCHS4 co-expression library
Content: the 300 genes whose expression follows the factor's most closely across public RNA-seq samples

Co-expressed genes (300):
HSPA8P4, ZNF658B, ACTG1P22, RPL7AP25, XYLT1, GNL3LP1, ZNF292, RPL7L1P9, AKR1E2, CDH10, ZNF133, RPS3AP35, BRCA2, FAM47E, DNAJC18, BEND3P1, CDR1, KRTAP5-11, OR4A45P, OR10D1P, EFCAB6, ZNF480, SPATA6L, AKR1B15, GAPDHP57,
BLTP1, OR5D18, SSR1P2, U2AF2, TIGD1, MARK2P11, ZNF965P, PHACTR4, CCDC90B, BAG6, TEX9, ZDHHC15, CFAP69, RAB1B, GRM7, UGGT2, EPPIN, UPF1, USP33, HTN1, KCNV1, LDHAL6CP, HDGF, CSNK1A1, ASXL3,
NLGN1, MARCHF6, SZRD1, GNB2, NXNL2, NACC1, CORT, PRSS45P, DPY19L2, SDF4, RAB35, MINK1, TMEM259, PRKCSH, CCDC169, NEFMP1, HRNR, CAPS2, APH1A, MGAT4B, SOX6, GNB1, UBA52, TMEM212, CHMP4B,
CAPNS1, CTDNEP1, ZNF670-ZNF695, VN1R20P, HNRNPUL1, CSNK1G2, CAPZB, ASB3, ITIH6, RCOR3, NELFB, ZSCAN30, RAB5C, PBX2, AKT1, ARHGDIA, DBIL5P2, TIAM2, CCDC122, PCBP1, SSBP2, MOGS, PRRC2A, TRAF7, LHFPL5,
SPIN1, FBXO15, TLE5, GADL1, PRDM7, HTRA4, HAUS4P1, PRPF19, IGFL4, FMO6P, TMEM182, ATP6V0C, FSIP2, NAV3, PCDHA4, IZUMO2, NUCB1, INTU, SCART1, HAP1, ZNF598, METTL15, RGS17, WDR41, FDCSP,
SULT1C5P, CDC14B, SCG3, PRELID1, RPL28, EFHC1, PPP1R12C, CORO1B, PGAP6, CACNB2, PPP6R1, FRK, DNM2, RO60, TEK, PFN1, GSTA4, OAZ1, SNRNP70, ARF3, DAZAP1, INTS1, ERF, ANKRD36, ZNF99,
CCDC125, ASPA, ASTN2, PTEN, GSK3A, LASP1, PABPN1, MTCO2P16, ABCA9, EYS, OLA1P3, FBRS, HNRNPL, SF1, ODF2L, ZMIZ2, KANSL1L, ICE2, GANAB, REXO1, IPO7P1, HNRNPAB, CFAP221, ZNF667, NAP1L5,
STK33, ARFGAP1, SHPRH, DCAF15, PXYLP1, ABHD17A, RGPD6, GALR1, TCHP, CIC, PDAP1, EFCAB3, NBEA, TMEM213, TULP4, TSPYL1, SF3A2, PPIP5K2, PPP1R9B, TMC2, ZNF91, WDR1, ADRM1, REV3L, BRD7P1,
TMED9, MTA1, ABCA5, INPPL1, HTN3, AK9, ICA1L, NPHP1, WDPCP, LIN7C, ZNF471, EIF5A, TFE3, RPAP2, PTPN3, ZNF382, CHD9, RGPD5, SRD5A1, CARM1, RPL18, SLC38A6, BTBD2, RALY, SBF1,
TBC1D32, CENPB, RPL7L1P1, POU5F2, ZNF891, FGF13, MARK2, IQCF3, SF3A1, RPS9, VARS1, APC, SHC4, SEPTIN9, TPH2, PHIP, SCAF1, ZNF181, ZNF37BP, ADAMTS16, GRINA, IFT38, DELEC1, MLLT1, BCO2,
EIF4E, ZNF787, ISY1-RAB43, CCDC171, PINLYP, ATN1, SART1, OGFR, TCAF2, MACROD2, CYP46A1, HYKK, TRIM28, PUS7L, GPR137C, PATE4, UBE2M, ZNF280D, ZNF451, HSFY6P, CCDC30, SLC22A25, PRDM5, ZNF708, CCDC148,
MAZ, MAP7D1, GATAD2A, RBM28, TTC3, CLN5, BSG, ZNF780A, YKT6, CFL1, ACIN1, GLIPR1L2, ARID2, WSB1, PRKACA, TKT, TAOK2, IFT81, TMEM78, TMEM67, FLII, ANKRD36C, ZDHHC8, ZFP14, EIF4G1

Transcription factor: ZNF658 (zinc finger protein 658)
